POZ domain binding
Macaca mulatta, Gene Ontology annotations

Binding to a POZ (poxvirus and zinc finger) domain of a protein, a protein-protein interaction domain found in many transcription factors.

Identifier: GO:0031208
Synonyms: broad-complex, tramtrack, and bric-a-brac domain binding; BTB domain
Parent terms: is a protein domain specific binding
Aspect: molecular function
Evidence codes: IEA electronic annotation

Genes annotated directly: enables, IEA (4):
CUL3, ATXN1, ZBTB21, ATXN1L
